microRNA set: establishment of blood-retinal barrier (GO:1990963)
Species: Mus musculus
Database: miEAA, GO Annotations indirect mature

microRNAs (12):
- mmu-miR-183-5p
- mmu-miR-185-5p
- mmu-miR-19a-3p
- mmu-miR-200a-3p
- mmu-miR-203-5p
- mmu-miR-30e-5p
- mmu-miR-324-3p
- mmu-miR-34b-5p
- mmu-miR-434-3p
- mmu-miR-680
- mmu-miR-690
- mmu-miR-9-5p
